# Heatr5a

Organism: Mus musculus
Source: miEAA, miRTarBase mature

microRNAs (3):
- mmu-miR-3471
- mmu-miR-9-5p
- mmu-miR-3087-3p
